Organism: Mus musculus
Source: miEAA, miRWalk GO mature

microRNAs (5):
mmu-miR-15a-5p, mmu-miR-136-5p, mmu-miR-324-3p, mmu-miR-149-5p, mmu-miR-223-3p

microRNA set: GO0032486 rap protein signal transduction
